Cell type: Endocrine cell, Rectum
Species: Homo sapiens
Database: CellMarker 2.0
Cell Ontology: CL:0000163
Papers: Developmental profile of chromogranin, hormonal peptides, and 5-hydroxytryptamine in gastrointestinal endocrine cells. Gastroenterology 1989 (PMID 2721879)
Tissue: Rectum
Condition: normal

Marker genes (1):
- Chromogranin: experiment (PMID 2721879)
